Organism: Drosophila melanogaster
Source: FlyBase gene groups

Sulfur oxidoreductases, quinone as acceptor (OXRSQ) (5):
- GstO3 (Glutathione S transferase O3)
- Sqor (Sulfide quinone oxidoreductase)
- se (sepia)
- GstO2 (Glutathione S transferase O2)
- GstO1 (Glutathione S transferase O1)

Unclassified sulfur group oxidoreductases (OXRS-U) (6):
- CG11007 (uncharacterized protein)
- CG42376 (uncharacterized protein)
- CG7484 (uncharacterized protein)
- CG7950 (uncharacterized protein)
- Coa7 (Cytochrome c oxidase assembly factor 7)
- Srx (Sulfiredoxin)

Thioredoxins (TRX) (9):
CG13473, CG5554, Txl, CG8993, TrxT, dhd, Trx2, Tmx3, CG8517

Sulfur oxidoreductases, nad(p) as acceptor (OXRSNAD) (7):
- CG3939 (uncharacterized protein)
- CG4511 (uncharacterized protein)
- cl (clot)
- Dld
- SelT (Selenoprotein T)
- Trxr1 (Thioredoxin reductase 1)
- Trxr2 (Thioredoxin reductase 2)

Sulfur oxidoreductases, oxygen as acceptor (OXRSO) (9):
Alr CG7049 CG7966 Ero1L Qsox1 Qsox2 Qsox3 Qsox4 shop

Sulfur oxidoreductases, disulfide as acceptor (OXRSD) (11):
- SelR (Selenoprotein R)
- CG9427 (uncharacterized protein)
- GILT3 (Gamma-interferon-inducible lysosomal thiol reductase 3)
- Grx3 (Glutaredoxin 3)
- GILT2 (Gamma-interferon-inducible lysosomal thiol reductase 2)
- MsrA (Methionine sulfoxide reductase A)
- Grx1t (Glutaredoxin 1, testis-specific)
- Grx5 (Glutaredoxin 5)
- CG41378 (uncharacterized protein)
- GILT1 (Gamma-interferon-inducible lysosomal thiol reductase 1)
- Grx1 (Glutaredoxin 1)

Gene group: Sulfur group oxidoreductases (OXRS)
Identifier: FBgg0001009
Parent terms: subgroup of Oxidoreductases (OXR)
Child terms with annotated genes: Sulfur oxidoreductases, quinone as acceptor (OXRSQ) (5); Unclassified sulfur group oxidoreductases (OXRS-U) (6); Thioredoxins (TRX) (9); Sulfur oxidoreductases, nad(p) as acceptor (OXRSNAD) (7); Sulfur oxidoreductases, oxygen as acceptor (OXRSO) (9); Sulfur oxidoreductases, disulfide as acceptor (OXRSD) (11)
